# clathrin-coated vesicle

Organism: Candida albicans SC5314
Source: Gene Ontology annotations
Aspect: cellular component
Evidence codes: IBA biological aspect of ancestor; IEA electronic annotation

A vesicle with a coat formed of clathrin connected to the membrane via one of the clathrin adaptor complexes.

Genes annotated directly (3):
- CAALFM_C210470CA (uncharacterized protein): is active in, IBA
- CAALFM_C400590CA (uncharacterized protein): located in, IEA | is active in, IBA
- SLA2 (Sla2p): is active in, IBA

Further genes annotated to more specific terms (15):
- CAALFM_C107590CA (uncharacterized protein)
- CHS5 (Chs5p)
- CHS6 (Chs6p)
- CLC1 (Clc1p)
- APL2 (Apl2p)
- APL1
- CHC1 (clathrin heavy chain)
- CAALFM_C200490WA (uncharacterized protein)
- APL4 (Apl4p)
- ENT2
- CAALFM_C307280CA (uncharacterized protein)
- ENT3 (Ent3p)
- APM4 (Apm4p)
- APM1 (Apm1p)
- BUD7 (exomer complex subunit)

Identifier: GO:0030136
Parent terms: is a coated vesicle
Child terms with annotated genes: trans-Golgi network transport vesicle (10); clathrin-coated vesicle membrane (12); clathrin-coated endocytic vesicle (2)
